Gene list: HP_LARGE_INTESTINAL_POLYPOSIS
Species: Homo sapiens
Database: MSigDB 2026.2.Hs, Human Phenotype Ontology
Description: Large intestinal polyposis. The presence of multiple polyps in the large intestine. [https://orcid.org/0000-0002-0736-9199]
Exact source: HP:0030255

Members (25):
ALK, APC, AXIN2, BMPR1A, CDKN2A, CHEK2, DICER1, ENG, EPCAM, FLCN, GREM1, KEAP1, MBD4, MDM2, MLH1, MSH3, MUTYH, NTHL1, PMS2, POLD1, POLE, PTEN, RNF43, SMAD4, TP53
